Organism: Homo sapiens
Source: HGNC gene groups

Members (3):
- FCN1
- FCN3
- FCN2

Gene group: Ficolin family (FCN)
Ficolins are a family of oligomeric proteins consisting of an N-terminal collagen-like domain and a C-terminal globular fibrinogen-like domain. They are novel lectins that employ the fibrinogen-like domain as a functional domain. Ficolins specifically recognize N-acetyl compounds such as N-acetylglucosamine, components of bacterial and fungal cell walls, and certain bacteria. Like mannose-binding lectin (MBL), ficolins circulate in complexes with MBL-associated serine proteases (MASPs). MASP complexes form with ficolins and MBL, thereby activating the complement through the lectin pathway. Upon binding of ficolins and MBL to carbohydrates on pathogens, MASPs convert to active forms, and subsequently activate the complement. The activated complements lead to pathogen phagocytosis, aggregation and lysis. In humans, three ficolins have been identified, which exhibit differences in tissue expression, protein location site, ligand-binding and bacteria-recognition, suggesting a specific role of each ficolin. References: PMID:21315829.
Identifier: HGNC group 3638
